Organism: Homo sapiens
Source: EHMN, ConsensusPathDB

Genes (37):
DHCR7 EBP FDFT1 HMGCR IDI1 IDI2 MSMO1 MVK NSDHL NUP107 NUP133 NUP153 NUP155 NUP160 NUP188 NUP205 NUP210 NUP210L NUP214 NUP35 NUP37 NUP42 NUP43 NUP50 NUP54
NUP58 NUP62 NUP62CL NUP85 NUP88 NUP93 NUP98 PMVK RANBP2 SC5D SQLE TM7SF2

Pathway: Squalene and cholesterol biosynthesis
